Organism: Homo sapiens
Source: miEAA, NPInter mature

microRNAs (1):
hsa-miR-106a-3p

microRNA set: RP11-736K20.5
